Organism: Homo sapiens
Source: DSigDB
Evidence: approved drug, PubChem bioassay activity

Targets (1):
- GNRHR (gonadotropin releasing hormone receptor)

Compound: Abarelix
